Organism: Homo sapiens
Source: Human Phenotype Ontology gene annotations

Genes with this phenotype in their diseases (1):
- MLH1 (mutL homolog 1): mismatch repair cancer syndrome 1 (OMIM:276300, 1/18)

Phenotype: Pleomorphic xanthoastrocytoma
Pleomorphic xanthoastrocytomas (PXA) are rare low-grade astrocytomas (WHO Grade II) typically found in the temporal lobe and classically presenting with epilepsy. PXA is an astrocytic neoplasm that most often presents in children or young adults but can also occur in adults. The diagnosis of anaplastic PXA is made based upon tumor histopathologic characteristics and requires increased proliferative activity (mitotic index at least 5 mitoses/10 HPF), which is associated with worse overall survival. In general, anaplastic PXAs acquire features of a more aggressive astrocytic neoplasm that can include increased proliferation, necrosis, microvascular proliferation, loss of pericellular reticulin, and increased infiltrative growth.
Identifier: HP:0033682
Parent terms: is a Astrocytoma
